Organism: Gallus gallus
Source: Gene Ontology annotations
Aspect: biological process
Evidence codes: IBA biological aspect of ancestor; IEA electronic annotation

Genes annotated directly (3):
- STYX (serine/threonine/tyrosine interacting protein): involved in, IBA; IEA
- TTC36 (tetratricopeptide repeat domain 36): involved in, IEA
- KAT2A (lysine acetyltransferase 2A): involved in, IEA

GO term: negative regulation of SCF-dependent proteasomal ubiquitin-dependent catabolic process
Any process that stops or decreases the rate, frequency or extent of SCF-dependent proteasomal ubiquitin-dependent protein catabolic process, the chemical reactions and pathways resulting in the breakdown of a protein or peptide by hydrolysis of its peptide bonds, initiated by the covalent attachment of ubiquitin, with ubiquitin-protein ligation catalyzed by an SCF (Skp1/Cul1/F-box protein) complex, and mediated by the proteasome.
Identifier: GO:0062026
Parent terms: is a negative regulation of proteasomal ubiquitin-dependent protein catabolic process; is a regulation of SCF-dependent proteasomal ubiquitin-dependent protein catabolic process
Regulates: negatively regulates SCF-dependent proteasomal ubiquitin-dependent protein catabolic process
